double-strand break repair via synthesis-dependent strand annealing
Candida albicans SC5314, Gene Ontology annotations

SDSA is a major mechanism of double-strand break repair in mitosis which allows for the error-free repair of a double-strand break without the exchange of adjacent sequences. The broken DNA searches for and base pairs with a homologous region in an intact chromosome. DNA synthesis initiates from the 3' end of the invading DNA strand, using the intact chromosome as the template. Newly synthesized DNA is then displaced from the template and anneal with its complement on the other side of the double-strand break.

Identifier: GO:0045003
Parent terms: is a double-strand break repair via homologous recombination
Child terms with annotated genes: DNA recombinase assembly (3); meiotic strand displacement involved in double-strand break repair via SDSA (1)
Aspect: biological process
Evidence codes: IBA biological aspect of ancestor; IEA electronic annotation

Genes annotated directly (2):
- MPH1 (3'-5' DNA helicase): acts upstream of or within, IEA | involved in, IBA
- RAD54 (DNA-dependent ATPase): involved in, IBA

Further genes annotated to more specific terms (3):
DLH1 RAD51 RAD57
